PMC5812111-12935 2018 519 MOESM2 ESM.xlsx-Sheet1-Up-regulated Genes
Homo sapiens, Enrichr library Rummagene signatures

Study: PMC5812111
Set type: gene sets mined from supplementary tables of open-access papers
Resource: https://rummagene.com/

Labelled up (468):
AADAC, ABCB4, ABCC3, ABRACL, ACO1, ACP6, ACYP2, ADIPOR2, ADORA2B, AFP, AGO4, AGTRAP, AIFM2, AK4, AK4P3, AK5, AKIRIN1, AKR1B10, AKR1B15, ALDH2, ALDH3A1, ALDH3A2, ALG5, ALPK2, ANGPTL4,
ANKRD46, ANKRD52, ANXA10, ARHGAP26, ARHGDIB, ARMC9, ARRDC3, ASNS, ASS1, ATP13A2, ATP6AP1, ATP6V0B, ATP6V1A, B3GNT5, BCHE, BEX1, BEX2, BEX4, BICD1, BIN3, BIRC3, BLOC1S4, BMP2, BPHL, BRWD3,
BSCL2, BTF3L4, C3, CA8, CAB39L, CADM1, CASP6, CBY1, CCL2, CCND2, CCNJL, CD82, CDC25A, CDH13, CDK5RAP2, CDKN1A, CDS1, CDS2, CEBPD, CFAP300, CFAP36, CFAP45, CHST15, CLGN, CLIP4,
CLVS1, CNEP1R1, COL15A1, COL18A1, COL4A5, COL7A1, CPD, CPT1A, CREG1, CSNK2A2, CSTA, CTSD, CTSS, CXADR, CXCL1, CXCL2, CXCL3, CYP1A1, CYSTM1, CYTL1, DBNDD2, DCAF7, DCP2, DDIT3, DDIT4,
DDR1, DDRGK1, DDX43, DENND11, DENND2A, DGKD, DGKG, DNAH7, DNAJC6, DRC9, DUSP28, DUSP4, DUSP5, DYNC2I1, ECM2, EDEM1, EEIG1, EFNA1, EGF, EID3, EIF1B, ELOVL6, ENKD1, ENO2, ENPP4,
ENTPD7, EPDR1, EPHX1, EPHX4, ERO1A, ERO1B, EVI2B, EYA4, FADS3, FAM13B, FAM20C, FBXL13, FBXW9, FHAD1, FIBIN, FICD, FLRT1, FRZB, FUCA1, GANAB, GCAT, GCH1, GCHFR, GCLM, GCNT2,
GDE1, GFPT1, GKAP1, GLA, GLB1, GOLM1, GOT1, GPC2, GPT2, GRAMD1B, GRB10, GRIP1, GSAP, GSKIP, GSR, GSTM3, GXYLT1, GYPC, H1-2, H2AC18, H2AC19, H2AC4, H2AC8, HCCS, HERC6,
HES6, HMGCL, HPCAL1, HS6ST3, HSBP1L1, HTATIP2, HTRA1, ICAM1, IER3, IER3IP1, IFI27, IFI27L1, IFI27L2, IFI30, IFIH1, IFIT3, IFNAR1, IGF2BP1, IGF2R, IL11, IL1A, IL1B, IL24, IL6, IL7R,
INHBE, INTU, IRAK2, IRF1, ITGA8, ITGAV, ITPR1, IVL, JARID2, KCNE4, KCNN3, KCNT2, KCTD20, KDM3A, KIAA0319L, KIF6, KLHL15, KLHL23, KLHL28, KYNU, LACC1, LAMA1, LAMTOR4, LCOR, LEPROT,
LGALS3BP, LHX8, LMAN2L, LONRF1, LONRF3, LRIF1, LRMDA, LRRC1, LY75, LY75-CD302, LY96, MCOLN3, MEGF8, MEGF9, MFSD12, MGST1, MKX, MLLT11, MNDA, MNX1, MOAP1, MOCOS, MOV10, MRPL33, MSC,
MT1X, MT2A, MTHFD2L, MTHFR, MX1, MX2, MYH15, MYLIP, MZT1, NADSYN1, NAT14, NAT9, NAV2, NEDD4, NEURL1B, NFKBIA, NFKBIZ, NIBAN1, NINJ1, NKD2, NLK, NME5, NMI, NMU, NQO1,
NSUN7, NUBPL, NUDT9, NUPR1, OPTN, OSGIN1, OTUB2, OTUD1, P4HA2, P4HTM, PACC1, PANX1, PARD6B, PARM1, PARP14, PATL2, PAWR, PCBD1, PCDH9, PCDHB2, PCTP, PDK4, PDRG1, PEX7, PGAP6,
PGD, PHF10, PHGDH, PHKA1, PHOSPHO2, PIBF1, PIR, PKD1, PKD2, PLAT, PLAU, PLEKHA8, PLEKHA8P1, PLEKHB2, PLEKHJ1, PLOD2, PMAIP1, PMEPA1, POPDC3, PPIF, PPP2R5A, PRDM4, PRKAB2, PSAP, PSENEN,
PTGR1, PTGS2, PXK, PYHIN1, QPCT, QSOX1, RABL2A, RABL2B, RASEF, RASL11B, RCHY1, REL, RELB, RFK, RGS16, RHEBL1, RIPOR3, RNASEL, RNF103, RNF182, RNF217, RORA, RPUSD4, RRAGD, RSPO3,
RTP4, RUNX3, RWDD2A, SCG2, SCG5, SCN9A, SDSL, SEC11A, SECISBP2L, SEL1L3, SERP1, SERPINB1, SESN2, SFMBT1, SFXN3, SLAIN1, SLC12A8, SLC15A3, SLC17A5, SLC24A5, SLC27A2, SLC35D2, SLC35F3, SLC35G2, SLC3A2,
SLC40A1, SLC46A3, SLC67A1, SLC6A6, SLC7A11, SLC7A5, SLC7A7, SMOC1, SNX4, SORT1, SPAG4, SPP1, SQOR, SQSTM1, SRGN, SRPX2, ST6GALNAC3, STC1, STC2, STOX2, STX6, SUSD1, SYNGR2, TAC1, TALDO1,
TAP1, TBC1D10A, TDO2, TDRD7, TENT5C, TFPI, TGFBR1, THBS2, TLR3, TM4SF19, TMEM140, TMEM156, TMEM205, TMEM219, TMEM245, TMEM38B, TMEM45A, TMEM71, TMSB15A, TMTC3, TNFAIP3, TNFAIP6, TNFRSF10A, TNFRSF10B, TNFRSF10C,
TNFRSF10D, TNFRSF9, TNIP3, TP53INP1, TPST1, TRAF3, TRIB3, TRIM16, TRIM16L, TRPM4, TSPAN3, TSPYL5, TTC12, TTLL7, TUBA4A, UBE2L6, UBXN4, UCHL1, USF3, VLDLR, VPS11, VPS33A, VPS37B, WEE1, XKR9,
ZBTB48, ZCCHC12, ZCCHC18, ZCCHC3, ZMAT1, ZMYND12, ZNF266, ZNF267, ZNF268, ZNF419, ZNF426, ZNF45, ZNF484, ZNF561, ZNF562, ZNF773, ZNF836, ZNF841
